Organism: Caenorhabditis elegans
Source: TransmiR v3, ChIP-seq

Level 1: binding at a predicted promoter (50):
- cel-mir-1819
- cel-mir-1824
- cel-mir-1828
- cel-mir-1830
- cel-mir-1832a
- cel-mir-2212
- cel-mir-2216
- cel-mir-2221
- cel-mir-230
- cel-mir-239a
- cel-mir-243
- cel-mir-246
- cel-mir-249
- cel-mir-254
- cel-mir-34
- cel-mir-35
- cel-mir-354
- cel-mir-356a
- cel-mir-36
- cel-mir-37
- cel-mir-38
- cel-mir-39
- cel-mir-40
- cel-mir-41
- cel-mir-45
- cel-mir-4927
- cel-mir-4929
- cel-mir-4938
- cel-mir-50
- cel-mir-52
- cel-mir-53
- cel-mir-5549
- cel-mir-5550
- cel-mir-5595
- cel-mir-58a
- cel-mir-60
- cel-mir-73
- cel-mir-74
- cel-mir-790
- cel-mir-80
- cel-mir-800
- cel-mir-8186-1
- cel-mir-8190
- cel-mir-8192
- cel-mir-82
- cel-mir-8205
- cel-mir-8206
- cel-mir-8211
- cel-mir-84
- cel-mir-86

Level 2: binding at a promoter supported by high-throughput data (14):
- cel-let-7
- cel-mir-2215
- cel-mir-229
- cel-mir-392
- cel-mir-47
- cel-mir-51
- cel-mir-54
- cel-mir-55
- cel-mir-5551
- cel-mir-56
- cel-mir-64
- cel-mir-65
- cel-mir-66
- cel-mir-8186-2

Transcription factor: ham-1 (Stork-head box protein ham-1)
